# HCC515

Organism: Homo sapiens
Source: Enrichr library DepMap CRISPR GeneDependency CellLines 2023
Set type: genes whose CRISPR knockout reduces the fitness of a cancer cell line
Resource: https://depmap.org/

Genes (280):
SYT12, FERMT2, THAP7, PTP4A1, DUXA, RTTN, MAP3K11, UBIAD1, ITGAV, SSBP3, ATP5MC1, MZT2A, KRAS, RHOD, VOPP1, IGF1R, GP1BB, EHMT2, SEPHS2, CAD, NFATC2IP, CPAMD8, DRG1, ACSL3, RDM1,
GOT2, SNX32, LSM12, NONO, KMT2B, MIB1, GPR179, COASY, UBE2S, FAR2, AVPR1A, DPY19L2, PNISR, AHCYL1, CTDNEP1, ASH1L, SMPD4, GLRX3, SRRM2, DPP7, TAFAZZIN, ARHGAP11A, RBM10, RNF25, TRIM43,
SNRNP48, DPY30, SIAH1, GSTM3, NDE1, SLC6A17, LST1, VCL, PLEKHM1, NME2, SRSF9, PABIR1, CNIH2, SEPSECS, CNOT9, SLFNL1, EEFSEC, MIOS, FOXA1, ARHGEF7, CNEP1R1, SPAG5, TADA2A, TESMIN, RSPH9,
ABCA2, RELA, IGHMBP2, LZTR1, H2AC7, LRP5, ARHGAP23, GAL, DPM3, EGLN1, TCERG1, WWTR1, CBLL1, KCTD10, PKN2, USP18, CWC25, TUFM, ARL4D, TMEM210, YTHDF2, PXN, NASP, LCN8, RBM15,
REV3L, SAFB, MT1G, OR2C3, PSTK, DDX28, CLTCL1, TMX2, TEFM, MALL, TRNAU1AP, INTS15, LHX3, LDLR, LCN6, CA5A, SEZ6, SOWAHC, OR7G2, YPEL1, VTI1B, POLR3D, FZR1, TIE1, TMEM201,
CPT1A, TMEM61, HAO2, CIAO2A, BRAT1, AQP7, NPAS4, KCNA10, ZFR, PRSS50, KRTAP10-1, KMT2A, OR1E2, PSPC1, SLC38A2, TWF1, MAPK1, PGP, ATXN10, SDF2L1, LENG8, CABP2, PITPNM1, PDCL3, CUL2,
STARD7, SLC34A3, RASL10A, H3-4, UBL4B, FKBP1A, PPP6R3, TYRO3, YAP1, BET1, TSEN34, MUS81, BRMS1, CEP85, LIAS, RNF40, CTSF, MEN1, NUTM2A, NR2C2AP, TOP6BL, CHTF8, PC, XAGE3, CSH2,
NPEPPS, KIF18B, NAA35, MRPS30, MEAF6, SCAF1, HNF1B, ADSS2, TKT, BRPF1, AIFM3, UMPS, AKR1B15, ZNF689, ZNF468, GLMN, NISCH, DLST, TM2D2, NFKBIE, MRPL16, EGFL7, TFAP4, TXNRD2, AQP12B,
DROSHA, NRBF2, CSDE1, GOLGA8R, SPMIP6, RNF168, RNF224, ARMC5, KDSR, KATNB1, TSC2, PDCD6IP, CDK2AP2, EXTL2, MRPL3, LCN15, KRT71, MRPL50, BAP1, NFE2L3, SERF2, MAEA, BECN1, TEAD1, PNKP,
PFAS, QSOX2, TBX1, LCN10, UNC50, ZC3H13, PIK3R4, WDR73, SIPA1, SLC29A2, NFRKB, PTCH2, KCNJ9, TFPT, LGALS9, AGAP9, MPPE1, FAAP24, IMPDH2, HNRNPA1, DNLZ, RFK, CHKA, NRARP, KCNA3,
SMARCA2, CATSPER1, KRT33A, GPI, ZNF691, TLN1, OR4K1, TMSB10, TBC1D10C, UCHL5, ABHD11, CCDC87, AMY2A, GLS, PRPF39, RPE65, DENND2C, ENO1, LHX1, YPEL3, TRAF2, SMIM7, ELMO2, COG4, HNRNPA0,
MAP1LC3B, UXS1, PAK2, MANF, CCNB1IP1
